# no dauer recovery

Organism: Caenorhabditis elegans
Source: WormBase phenotype annotations

Animals fail to exit from the facultative diapause of the dauer larval stage of nematode development.

Genes whose perturbation gives this phenotype (2):
- daf-15 (Raptor N-terminal CASPase-like domain-containing protein): (allele) WB:WBVar00088570
- daf-2 (Insulin-like receptor subunit beta;Protein kinase domain-containing protein;receptor protein-tyrosine kinase): (allele) WBPaper00001923; (allele) WBPaper00002149

Identifier: WBPhenotype:0000190
Parent terms: is a dauer recovery variant
